pteridine-containing compound metabolic process
Homo sapiens, miEAA, miRPathDB GO Biological process mature

microRNAs (3):
hsa-miR-34a-3p, hsa-miR-668-3p, hsa-miR-7114-5p
